HP_INTERSTITIAL_PNEUMONITIS
Homo sapiens, MSigDB 2026.2.Hs, Human Phenotype Ontology

Interstitial pneumonitis

Exact source: HP:0006515

Members (20):
- HCK (HCK proto-oncogene, Src family tyrosine kinase)
- TERC (telomerase RNA component)
- ITPR3 (inositol 1,4,5-trisphosphate receptor type 3)
- SFTPC (surfactant protein C)
- TINF2 (TERF1 interacting nuclear factor 2)
- ABCA3 (ATP binding cassette subfamily A member 3)
- FOXP3 (forkhead box P3)
- PLCG2 (phospholipase C gamma 2)
- AIRE (autoimmune regulator)
- TERT (telomerase reverse transcriptase)
- IL2RB (interleukin 2 receptor subunit beta)
- SFTPA1 (surfactant protein A1)
- STAT5B (signal transducer and activator of transcription 5B)
- SFTPB (surfactant protein B)
- DOCK2 (dedicator of cytokinesis 2)
- SPINK5 (serine peptidase inhibitor Kazal type 5)
- HLA-DPB1 (major histocompatibility complex, class II, DP beta 1)
- STAT3 (signal transducer and activator of transcription 3)
- RAG1 (recombination activating 1)
- SMPD1 (sphingomyelin phosphodiesterase 1)
